Organism: Homo sapiens
Source: Gene Ontology annotations
Aspect: biological process
Evidence codes: IEA electronic annotation; ISS sequence or structural similarity

Genes annotated directly (3):
- METTL3 (methyltransferase 3, N6-adenosine-methyltransferase complex catalytic subunit): involved in, ISS
- SPI1 (Spi-1 proto-oncogene): involved in, ISS; IEA
- YTHDF2 (YTH N6-methyladenosine RNA binding protein F2): involved in, ISS

GO term: endothelial to hematopoietic transition
The generation of hematopoietic stem cells from hemogenic endothelial cells by a process that includes tight-junction dissolution and loss of cell polarity followed by delamination from the endothelium.
Identifier: GO:0098508
Parent terms: is a cell morphogenesis; is a delamination
